PMC10245950__F10
Homo sapiens, Harmonizome dataset PFOCR Pathway Figure Associations 2024

TCA cycle is affected by oxaliplatin (Pathway Figure Optical Character Recognition, )

Study: PMC10245950
Link: https://pfocr.wikipathways.org/figures/PMC10245950__F10.html
Set type: pathway
Association: protein-pathway associations extracted from figures in published literature
Measurement: association by literature curation

Genes (13):
ACO2, CS, DLST, IDH3A, IDH3B, MDH2, MPC1, MPC2, OGDH, SDHA, SUCLA2, SUCLG1, SUCLG2
